Organism: Homo sapiens
Source: Enrichr library Jensen COMPARTMENTS
Set type: proteins located in a subcellular compartment
Resource: http://compartments.jensenlab.org/

Genes (39):
SIRT6 DOT1L HDAC3 SIRT3 TBCD ISCA2 H4C5 CHAF1A H4C6 H4C1 H4C11 GAST TAOK1 SIRT5 H4C14 H4C3 SIRT4 HDAC8 H4C13 KAT6A H4C8 BDP1 H4C2 SUPT6H TBP
MED31 IPO5 MEN1 ADCY5 GLYATL1 TBXAS1 H4C12 SIRT2 SIRT7 H4C16 SCT H4C15 H4C9 H4C4

Gene set: SAS acetyltransferase complex
